Organism: Homo sapiens
Source: ChIP-Atlas target genes
Method: ChIP-seq peaks within 1 kb of the transcription start site, averaged over public experiments; at most 1,000 genes are listed

Genes ranked by mean peak score (1000):
DMAC1, CTBS, PUS7L, IRAK4, LRRIQ3, FPGT-TNNI3K, FPGT, CCDC7, MBD2, NFU1, PLSCR1, CXXC1, CLYBL, CD274, WNK1, PRPF8, XRCC5, RNF168, OTUD3, RIPK2, FBXW11, COPB2, FCSK, YTHDC1, MRPL54,
APBA3, L3MBTL3, PET117, KAT14, SH3BGR, LCA5L, ABCF1, UQCC3, LBHD1, HYLS1, PPP4R3A, IFT172, BACH2, UFL1, SLC17A5, MAMSTR, SGK3, NAPA, UBOX5, FASTKD5, RPIA, CRB1, PDCD2L, PPA2, CPZ,
ZNF18, POLR2M, COQ10B, PPM1D, WDR41, MAN1B1, SNX24, AFF1, KPNA5, NOP2, RPL22, CSTF2, TSC22D2, CAPRIN2, PARN, USP49, ARPC2, SLC39A13, MTDH, NR1D2, NKIRAS1, BAIAP3, CREM, CLDN23, TMEM254,
TUBE1, FAM229B, USP38, XPO7, LRRC23, ICA1, TTLL4, NLK, MIA2, PBRM1, GNL3, TMEM59, UBXN2B, LSM2, WAPL, TAF10, ROBO3, WDR5, SLC25A40, DBF4, AIFM1, CFAP36, C1orf159, ACTL6B, POLR2C,
THAP6, TP53BP1, TRERF1, TRIM2, HSPA9, CSTF1, AURKA, MSMO1, ZNF445, MDM2, PHC2, GEMIN8, OTULIN, RALGAPB, SNAPC3, VPS28, RAB33B, KIFC1, GOLGA8B, UBAP1, AHI1, PHF12, SSX2IP, RBM26, THAP9,
SEC31A, ASCC1, ANAPC16, RPGRIP1L, FTO, BUB3, SFXN5, MPHOSPH6, DDX42, CCDC47, ARID3C, PDE7A, KIFC2, ZFTRAF1, KLHL7, ZSCAN32, ZNF174, WDR89, DLD, FGFBP3, KRR1, WBP2, ARMC8, PALS1, MYCBP,
RPF1, SRSF1, API5, PDE6D, COPS7B, MATCAP2, ANLN, PSEN2, GFOD1, RCN2, YIF1B, FAM227B, DTWD1, MXI1, TAF1B, MIDEAS, RAPGEF2, DNM2, CTBP1, TRIM37, CEP43, USP32, RBBP5, TMEM116, ERP29,
ZCCHC3, CPSF1, RTN3, ZYG11B, RABGAP1L, CITED4, RPA2, EID2, DUSP7, LENG9, RCOR3, ETFRF1, DNAI7, ZC3H14, POLI, RSF1, AAMDC, TTC12, ZNF451, KLHL20, PPP1CB, BCKDHB, AMACR, RSAD1, PMS1,
ORMDL1, SS18L1, PSMA7, TXNDC11, TIMM10B, ARFIP2, FZD1, FGF9, ACAP2, PARK7, MPHOSPH8, RABEP2, EOLA2, CERK, FECH, SEC22B, TBC1D30, GNS, USP36, BBS12, KIF23, SNRPD3, GUCD1, CC2D2B, ACADM,
PRORP, PPP2R3C, LCA5, PAGR1, MRPS28, PPP1R9B, SETDB2, CAB39L, GTF2IRD2B, IQCH, AAGAB, WDTC1, RFC4, MISP3, PUM1, CBX1, FASTKD1, H2BC4, H2AC6, TSC22D3, PRMT3, WASL, SRD5A3, USP11, UBE2D3,
CISD2, PSIP1, DCAKD, SIX5, DAGLA, CANX, NAF1, DICER1, EIF4G2, TMED5, CCDC18, GTF3C2, TRMT10A, MTTP, UFSP2, TMED7-TICAM2, TMED7, ABCA5, IMPA1, GMCL1, IGFBP4, LAMTOR3, BOD1L1, ZNF571, ZNF540,
SYNGR4, HSPD1, SARAF, TECR, DNAJB1, ALG14, CADM2, TEC, GTF2IRD2, DMXL2, TMEM69, GPBP1L1, CCDC57, THOP1, RUNDC1, PTGES3L-AARSD1, PTGES3L, AFTPH, ARLN, PLSCR4, CCNL1, TSEN2, PLEKHA8, TIPRL, TMEM63A,
METTL23, JMJD6, LRIF1, PTCD3, POLR1A, SMYD2, ALDH18A1, ACTB, BLOC1S2, WASF2, ATAD5, ZNF440, HDDC2, VRK1, COP1, DBI, C2orf76, SHMT1, GP1BB, ADI1, NUP58, STRBP, PPME1, C2CD3, SNRPD1,
ARSJ, APLP1, CENPF, SERPINI1, PDCD10, SLC25A35, HMGCR, CAPN15, RASSF5, EFNA1, CFAP20, MRPL44, ZNF575, TMPO, GSK3B, TDP2, ACOT13, DENND2B, PPWD1, CENPK, USF3, FAIM, ERCC5, SYF2, CHERP,
PRRC2A, MACF1, STT3A, IQUB, NRBF2, TSN, DGCR2, CHMP1B, SIGMAR1, PRRC2C, ENPP1, DCAF5, EMSY, PRPF19, PYGO2, LOC101928120, GALE, SLC26A2, SNX3, ZDHHC2, CAAP1, FAM133B, PGBD1, LRRC20, MAP3K6,
IQCB1, EAF2, RHPN1, GPR137, BAD, SCYL2, DEPDC4, EPHB6, RPL22L1, PXT1, KCTD20, SLC7A6, SRGAP2, RUMY1, RUMY3, DLAT, ELOF1, HMG20B, FGF20, SGO2, TIMM44, SUCO, GNAI3, MORF4L2, SRGAP2B,
RUMY4, TMEM231, SREK1IP1, CWC27, DTD2, SPATA7, STBD1, SPATA33, FGFRL1, PPP1R15B, NXT2, XPOT, CTR9, CTDSPL2, QTMAN, DNAJB6, RSRC1, OXR1, TTL, GDPD1, CRTAP, SLC50A1, MAP3K1, GOLGA4, CDC42BPA,
ZNF384, WDR12, CARF, DHDH, TRMT5, SLC38A6, NUP153, SRGAP2C, RUMY2, GHITM, SOD2, TGDS, PARPBP, NUP37, UTP23, DNAJC19, PTPRM, PSMD5, ZFP30, PLGRKT, CCDC30, PGD, EEF1AKMT4-ECE2, EEF1AKMT4, ALG3,
CALM2, SLC39A10, INKA2, ABHD16A, POM121C, HMGN3, CACFD1, NUDT3, DNAAF2, MTRF1L, METTL21A, SHB, ZNF543, SSBP1, MAT2A, MAD1L1, TAS1R1, NOL9, PLS1, MAN2A2, ZBTB24, SLTM, SNX10, CTNNB1, HNRNPA0,
PARP8, ZNF232, YWHAB, POLL, DPCD, REEP3, JMJD1C, PTPN12, SLC40A1, NFIA, CCDC107, CACYBP, EEF1G, NUMA1, LRTOMT, PHACTR2, DUSP18, ABCF3, MAGEF1, HNRNPA2B1, CBX3, DNAJB2, CDCP1, DDX17, SNX11,
GABARAP, COX14, RMND5B, PPT1, RAD21, SLC25A25, NAIF1, HIPK3, SEC61B, ALG2, RABGEF1, USP48, RAB6B, DTWD2, CHIC2, DENR, HAT1, TPMT, KDM1B, SRSF2, MFSD11, LSM5, GXYLT1, H2BC17, H2AC17,
TOPORS, TZMP1, MYL12A, NEXN, TRIM36, SRP54, DOCK9, COASY, CFAP144, RAB40B, PEX3, ADAT2, ZNF669, PCNX4, VKORC1, RPS29, LRR1, SEPTIN7, ATP13A3, XPC, LSM3, VPS13B, PPP3R1, ZNF114, TEX9,
LAPTM4A, AFDN, SEC23B, MTFR1, TOR4A, DCBLD1, TRMT1L, SWT1, FDFT1, CEP135, LUC7L2, FMC1-LUC7L2, FMC1, R3HCC1L, SLC25A36, CNOT2, TRIM27, RNMT, MIMS1, CDC27, SKIC2, NELFE, NEK2, SEM1, PCSK9,
MTHFR, CLCN6, CCDC14, HNRNPA1, CBX5, ZNF428, PRMT9, H2BC21, H2AC20, SLC35E2A, TPBGL, IBA57, PARP4, WWP1, CTDP1, RPS27A, CLHC1, FOXO1, ZNHIT6, LRFN2, CLIP2, ATP2B1, SYT17, BRD4, NRL,
DCAF11, H2BC18, NDUFS6, CAMSAP3, RPL3, PODXL, CERS6, GDF11, CCNH, DYNLT3, SS18L2, SEC22C, BCAS2, MAZ, MFAP3L, ARFGAP3, EGLN1, MFF, SPPL2A, FBXO22, DIS3L, FUNDC1, KLHL21, GFM1, DUSP5,
NEMF, DEF6, POLR1F, RBM48, PEX1, SYS1, H2AC21, CASC3, TMEM9, NCAPD2, MRPL51, EPRS1, ALKBH2, ADO, ATOSA, STXBP3, NUDCD2, HMMR, RRM2B, SUPT3H, ENPP4, CLIC5, PEX6, SNX15, ABLIM2,
TEDC1, ALMS1, SMS, IPO4, SVIP, SNX14, PCCB, EPC2, COPG1, SEC61G, CNIH4, NGRN, TIRAP, DRC8, LIN9, UBR4, PSMG2, CEP76, POM121, SLC31A1, FKBP15, TNFAIP3, SKA1, NUDT9, ARHGAP29,
EFTUD2, DNAAF19, NTRK2, STRN3, AP4S1, RPRD2, LZTR1, WBP4, ELF1, DALRD3, YARS2, LOC728392, PCYOX1, TSTD2, NCBP1, ESYT1, MPC1, CENPI, CDC25C, ASAH2B, EIF5A2, WDR54, C2orf81, ZFP69B, NSMCE3,
GFER, ROPN1, HINFP, SFXN2, LYSMD3, ARL3, IP6K2, MAD2L1, STRADA, NYAP1, POLR3G, MBLAC2, INTS4, RNF103-CHMP3, RMND5A, FANCA, BAG6, PRPF38A, ORC1, LSM4, STIL, GDA, RNASEH2A, GALNT11, TMEM14B,
UTP18, MBTD1, TUBD1, RPS6KB1, ZNF714, GLRB, ZMYND12, PPCS, ESPN, PPP3CA, TAX1BP1, TBC1D8, PIGX, CEP19, SPRYD4, HSPA8, DYNLT2, ERMARD, FAM161B, COQ6, P3H2, FOXO3, TSPAN14, H4C15, H4C14,
SLC46A3, TSC2, NTHL1, C2orf69, CERS5, H2AC4, ZNF93, ATG14, ASXL1, PNISR, XPNPEP3, ST13, CRKL, ROPN1B, COMMD3-BMI1, COMMD3, CLTC, DPYSL2, ZNF74, TM2D2, ADAM9, DYNC2I1, POLR2F, C22orf23, SDHAF3,
FHIP1B, C5orf34, AP4E1, KCNAB2, RER1, MORN1, HBQ1, ANTXR2, ALG8, SH2B1, TYW1, NARS2, ADCY9, L3MBTL1, TEX15, DDHD2, IL7, CLEC16A, DMXL1, AEBP2, PRKAR2A, PGP, BTG1, KIF11, MTHFD2L,
IDE, H2BC15, H2AC15, SIAH1, LIX1L, MBNL3, CTSH, ANXA2R, TMEM161B, PIGC, MGA, C19orf53, HNRNPL, TRIP10, GRPEL1, SFR1, ACSL3, FAM168B, GORASP2, TGFA, SLCO4C1, TAMM41, RGL3, FGGY, SEPTIN11,
MAP3K9, CNPY2, TIMM17B, PQBP1, NOM1, HTR7, DNAJC10, GARRE1, COA8, BAG5, PHF19, SGK1, TTC32, RTTN, FUS, NDFIP1, BSDC1, TMEM123, NT5C2, NBN, UBE2D2, NRBP1, SLC35A5, ATG3, RAD51,
REPIN1, ZNF589, SNRNP25, POLR3K, PCNA, CDS2, TMEM186, PMM2, ABRAXAS1, PACSIN2, ACBD6, ART5, SPAG7, HIRIP3, ISOC1, NPAT, ATM, SZRD1, GMPPA, ATL2, AK3, ACOT9, RANBP2, NKTR, PCIF1,
RESF1, PAQR3, FAT4, SMAP1, ZNF346, PLK1, MACO1, NCOA5, MRPS21, AKTIP, SPATA4, WDR35, PPP2CA, MC1R, EIF4B, PRKAB1, RNF34, DPH1, ZFYVE27, MATR3, TSLIG1, RBBP4, BAMBI, ARL2BP, MRPS18B,
GEMIN2, RNFT1, ANKRD12, TBC1D9B, ISOC2, ARHGAP26, CHD2, ERLIN1, UCP2, DDX56, ASNS, AGL, EIF4A2, PARM1, TRMT2B, ARMC9, ZNF280D, MZT2A, FBXW2, CEP120, PPP2R5A, TRMU, KNOP1, H3C13, DEPDC5,
HOXA3, MIIP, H3C4, H2BC7, H2AC7, ABCA7, PLD6, STARD7, TMEM102, CNPY3, TSPYL4, DSE, GARS1, USP1, ACBD3, ABCA3, DPP7, CDC42EP3, PHAF1, IFFO2, COQ10A, PURA, C9orf72, DYNLT4, BTBD19,
LOC107984974, FOXC1, MAP3K3, SLC35E2B, ACAT1, ZNF354B, VPS26C, KIFAP3, PTPN4, JUND, UBE2M, C1orf53, HNRNPD, GAS2, AARS2, OXSM, NGLY1, TACR1, GPN1, CCDC121, ZNF782, ZNF654, CGGBP1, SKA3, MRPL57,
PAXBP1, WDR19, NR1H3, ACP2, TNK2, CPLANE2, GCLC, COG7, SRSF10, MSH2, CAB39, ABI1, EDF1, RELT, APOB, ELP1, ABITRAM, TRMO, BUD13, CBLN2, SEMA4F, HSPA4, ILF2, SGSM1, EED

Factor: HNRNPLL (heterogeneous nuclear ribonucleoprotein L like)
